# toenail hyperkeratosis

Organism: Mus musculus
Source: Mouse Genome Informatics, Mammalian Phenotype annotations of single-gene genotypes

keratin extensions from the toenails

Genes whose perturbation gives this phenotype (2):
- Atp2a2 (ATPase, Ca++ transporting, cardiac muscle, slow twitch 2): Atp2a2<tm1Ges>/Atp2a2<+> PMID:11389134
- Hoxc13 (homeobox C13): Hoxc13<N>/Hoxc13<N>

Identifier: MP:0000582
Parent terms: is a abnormal nail morphology
